GO term: bicellular tight junction assembly
Species: Sus scrofa
Database: Gene Ontology annotations
Description: The aggregation, arrangement and bonding together of a set of components to form a tight junction, an occluding cell-cell junction that is composed of a branching network of sealing strands that completely encircles the apical end of each cell in an epithelial sheet.
Identifier: GO:0070830
Synonyms: tight junction formation
Parent terms: is a tight junction assembly; part of apical junction assembly
Aspect: biological process
Evidence codes: IBA biological aspect of ancestor; IEA electronic annotation

Genes annotated directly (6):
- TBCD (tubulin folding cofactor D): involved in, IBA
- CLDN1 (claudin 1): involved in, IBA; IEA
- POF1B (POF1B actin binding protein): involved in, IBA; IEA
- OCEL1 (occludin/ELL domain containing 1): involved in, IBA
- FRMPD2 (FERM and PDZ domain containing 2): involved in, IBA; IEA
- CLDN9 (claudin 9): involved in, IBA

Genes annotated directly: involved in, IEA (9):
OCLN MARVELD3 MICALL2 RAMP2 MPP7 PECAM1 ESAM PAK2 RAB13
